Organism: Homo sapiens
Source: Enrichr library Rummagene signatures
Set type: gene sets mined from supplementary tables of open-access papers
Resource: https://rummagene.com/

Labelled up (96):
- ABR (ABR activator of RhoGEF and GTPase)
- AFF3 (ALF transcription elongation factor 3)
- AKAP12 (A-kinase anchoring protein 12)
- ANG (angiogenin)
- ANGPTL4 (angiopoietin like 4)
- ANKRD37 (ankyrin repeat domain 37)
- ARID3B (AT-rich interaction domain 3B)
- ARSK (arylsulfatase family member K)
- BCAR3 (BCAR3 adaptor protein, NSP family member)
- CA9 (carbonic anhydrase 9)
- CACNA1I (calcium voltage-gated channel subunit alpha1 I)
- CDCP1 (CUB domain containing protein 1)
- COL13A1 (collagen type XIII alpha 1 chain)
- CP (ceruloplasmin)
- CXCR4 (C-X-C motif chemokine receptor 4)
- DEPP1 (DEPP autophagy regulator 1)
- DPYSL4 (dihydropyrimidinase like 4)
- DUSP5 (dual specificity phosphatase 5)
- DUSP6 (dual specificity phosphatase 6)
- EGLN3 (egl-9 family hypoxia inducible factor 3)
- EGR2 (early growth response 2)
- ENO2 (enolase 2)
- G0S2 (G0/G1 switch 2)
- GEM (GTP binding protein overexpressed in skeletal muscle)
- GJB2 (gap junction protein beta 2)
- GJB3 (gap junction protein beta 3)
- GRB10 (growth factor receptor bound protein 10)
- HK1 (hexokinase 1)
- HK2 (hexokinase 2)
- HOXD1 (homeobox D1)
- HPCAL1 (hippocalcin like 1)
- HS3ST3A1 (heparan sulfate-glucosamine 3-sulfotransferase 3A1)
- IGFBP3 (insulin like growth factor binding protein 3)
- IRS2 (insulin receptor substrate 2)
- JAG1 (jagged canonical Notch ligand 1)
- KDM3A (lysine demethylase 3A)
- KISS1R (KISS1 receptor)
- KLF10 (KLF transcription factor 10)
- KLF3 (KLF transcription factor 3)
- KLF6 (KLF transcription factor 6)
- LAMB3 (laminin subunit beta 3)
- LEMD1 (LEM domain containing 1)
- LIF (LIF interleukin 6 family cytokine)
- LOX (lysyl oxidase)
- LRRC74A (leucine rich repeat containing 74A)
- LRRC8C (leucine rich repeat containing 8 VRAC subunit C)
- MAF (MAF bZIP transcription factor)
- MAFF (MAF bZIP transcription factor F)
- MALL (mal, T cell differentiation protein like)
- MB (myoglobin)
- METRNL (meteorin like, glial cell differentiation regulator)
- MGLL (monoglyceride lipase)
- MT1X (metallothionein 1X)
- MT2A (metallothionein 2A)
- NDRG1 (N-myc downstream regulated 1)
- NTF3 (neurotrophin 3)
- P4HA1 (prolyl 4-hydroxylase subunit alpha 1)
- PAG1 (phosphoprotein membrane anchor with glycosphingolipid microdomains 1)
- PDE4C (phosphodiesterase 4C)
- PDGFB (platelet derived growth factor subunit B)
- PFKFB4 (6-phosphofructo-2-kinase/fructose-2,6-biphosphatase 4)
- PGAM1 (phosphoglycerate mutase 1)
- PGAM4 (phosphoglycerate mutase family member 4)
- PGF (placental growth factor)
- PHF1 (PHD finger protein 1)
- PLIN2 (perilipin 2)
- PMP22 (peripheral myelin protein 22)
- PNCK (pregnancy up-regulated nonubiquitous CaM kinase)
- PODXL (podocalyxin like)
- PPAN (peter pan homolog)
- PPAN-P2RY11 (PPAN-P2RY11 readthrough)
- PPFIA4 (PPFI scaffold protein A4)
- PTPRB (protein tyrosine phosphatase receptor type B)
- PTPRR (protein tyrosine phosphatase receptor type R)
- RAPH1 (Ras association (RalGDS/AF-6) and pleckstrin homology domains 1)
- RGCC (regulator of cell cycle)
- RIOK3 (RIO kinase 3)
- RNF19B (ring finger protein 19B)
- RORA (RAR related orphan receptor A)
- SACK1A (scaffolding CK1 anchoring protein A)
- SCG5 (secretogranin V)
- SLC2A14 (solute carrier family 2 member 14)
- SLC2A3 (solute carrier family 2 member 3)
- SLC6A8 (solute carrier family 6 member 8)
- SLCO4A1 (solute carrier organic anion transporter family member 4A1)
- SPAG4 (sperm associated antigen 4)
- TENT5C (terminal nucleotidyltransferase 5C)
- TMEM145 (transmembrane protein 145)
- TMEM45A (transmembrane protein 45A)
- TNFRSF10A (TNF receptor superfamily member 10a)
- TNFRSF10B (TNF receptor superfamily member 10b)
- TNFRSF10C (TNF receptor superfamily member 10c)
- TNFRSF10D (TNF receptor superfamily member 10d)
- TPPP3 (tubulin polymerization promoting protein family member 3)
- UBC (ubiquitin C)
- VEGFA (vascular endothelial growth factor A)

Gene list: PMC3724450-NIHMS484220-supplement-3.xls-24h 2Fold Up Genes Matched pair-Symbol
Study: PMC3724450
